Gene set: antidiabetic
Species: Homo sapiens
Database: Harmonizome dataset GeneRIF Biological Term Annotations
Set type: biological term
Association: gene-biological term associations from literature-supported statements describing functions of genes
Measurement: association by literature curation

Genes (26):
- ABCC8 (ATP binding cassette subfamily C member 8)
- ADIPOQ (adiponectin, C1Q and collagen domain containing)
- CDK5 (cyclin dependent kinase 5)
- CNR1 (cannabinoid receptor 1)
- CYP2C9 (cytochrome P450 family 2 subfamily C member 9)
- FAAH (fatty acid amide hydrolase)
- FFAR1 (free fatty acid receptor 1)
- GCG (glucagon)
- GLP1R (glucagon like peptide 1 receptor)
- HBA1 (hemoglobin subunit alpha 1)
- INS (insulin)
- INSR (insulin receptor)
- IRS1 (insulin receptor substrate 1)
- LEP (leptin)
- LEPR (leptin receptor)
- MAPT (microtubule associated protein tau)
- MMP9 (matrix metallopeptidase 9)
- OLR1 (oxidized low density lipoprotein receptor 1)
- PPARA (peroxisome proliferator activated receptor alpha)
- PPARG (peroxisome proliferator activated receptor gamma)
- PPARGC1A (PPARG coactivator 1 alpha)
- SLC2A4 (solute carrier family 2 member 4)
- SLC5A2 (solute carrier family 5 member 2)
- SLCO1B1 (solute carrier organic anion transporter family member 1B1)
- SLCO1B3 (solute carrier organic anion transporter family member 1B3)
- USP7 (ubiquitin specific peptidase 7)
